GO term: sperm DNA condensation
Species: Drosophila melanogaster
Database: Gene Ontology annotations
Description: The progressive compaction of the spermatid chromatin so that it reaches a level of condensation that is not compatible with nuclear activities such as transcription or DNA replication.
Identifier: GO:0035092
Synonyms: sperm chromatin condensation
Parent terms: is a chromatin organization; part of spermatid nucleus differentiation
Aspect: biological process
Evidence codes: IDA direct assay; IEA electronic annotation; IEP expression pattern; IGI genetic interaction; IMP mutant phenotype; ISS sequence or structural similarity

Genes annotated directly (14):
- atlas (atlas): involved in, IMP PMID:34478447
- CG14835 (uncharacterized protein): involved in, IEA
- CG42355 (uncharacterized protein): involved in, IEA
- HP1e (Heterochromatin Protein 1e): involved in, IMP PMID:26151671
- Iswi (Imitation SWI): involved in, IMP PMID:26549447
- Mst77F (Male-specific transcript 77F): involved in, IGI with ProtA, ProtB PMID:27810970
- Mst77Y-13 (Male-specific transcript 77Y 13): involved in, ISS PMID:19897751
- Mst77Y-7 (Male-specific transcript 77Y 7): involved in, ISS PMID:19897751
- Nap1 (Nucleosome assembly protein 1): involved in, IMP PMID:26549447
- pal (paternal loss inducer): involved in, IMP PMID:37943933
- ProtA (Protamine A): involved in, IDA PMID:15988027; IMP PMID:20138392; IGI with ProtB, Mst77F PMID:27810970; IMP PMID:27876811; 1 more
- ProtB (Protamine B): involved in, IDA PMID:15988027; IMP PMID:20138392; IGI with ProtA, ProtB PMID:27810970; IEA
- Prtl99C (Protamine-like 99C): involved in, IMP PMID:26673329; IEA
- Tpl94D (Transition protein-like 94D): involved in, IEP PMID:17452629; IEA
